Organism: Mus musculus
Source: Alliance of Genome Resources disease annotations
Evidence codes: IEA electronic annotation

Associated genes (1):
- Ikbkg (inhibitor of kappaB kinase gamma): implicated via orthology, IEA based on IKBKG (Hsa)

Disease: ectodermal dysplasia and immunodeficiency 1
An ectodermal dysplasia and immunodeficiency that is characterized by onset of recurrent severe infections due to immunodeficiency in early infancy or in the first years of life and that has material basis in hemizygous mutation in the IKK-gamma gene (IKBKG) on chromosome Xq28.
Identifier: DOID:0081078
Synonyms: anhidrotic ectodermal dysplasia with immunodeficiency, osteopetrosis, and lymphedema; EDAID1; OLEDAID; XHM-ED; X-linked hyper-IgM immunodeficiency with hypohidrotic ectodermal dysplasia
Parent terms: is a CD40 ligand deficiency; is a ectodermal dysplasia and immune deficiency; is a osteopetrosis; is a lymphedema
